Transcription factor: ZNF665 (zinc finger protein 665)
Species: Homo sapiens
Database: ChEA3 tissue library, urinary
Content: genes co-expressed with the factor in samples of this tissue

Co-expressed genes (300):
MEFV, TCF23, NPFFR1, CEACAM22P, LRRC57, RP11-15G8.1, TTC16, ZKSCAN3, PCDHA9, SLC26A8, CTB-134H23.3, RP11-307A17.2, GSG1, OR7D2, C4orf36, RP11-331G2.6, SLC24A4, SVOP, TOGARAM2, CYSLTR1, ZNF490, HERC2P8, RP11-566K19.12, PRSS40A, PRLHR,
HERC2P5, GPR82, MYT1L, KIR3DX1, SAG, POU5F1B, RP11-111M22.2, PRR19, NOS2P3, RP11-339B9.1, L2HGDH, FAM9C, XKR9, FTO, KCNA7, ZNF556, CFAP54, CTC-539A10.7, RPL29P25, ACBD7, RP11-624J6.2, LRTOMT, LDHBP1, ZNF788P, RP1-34L19.1,
ZNF843, RBM22P2, SV2C, AP4S1, RP11-586D19.1, MOGAT3, EYS, SLC4A8, ZNF273, ADAM3A, RP5-1000K24.2, RP11-74M13.4, RP11-10O17.1, GNRHR2, RNF222, RP11-58E21.1, C2orf81, CFAP107, FAM186A, PCDHGA6, FAM221A, CTD-2521M24.4, OR7E94P, FAM9B, SLC27A5,
SLCO1A2, OPRD1, CSTL1, XAGE5, GYG2P1, BLOC1S6, CNR2, MTFMT, WDR93, ELOCP33, BNIP3P28, GRAMD4P3, AC008132.13, CDKL5, ZNF347, TMEM236, C5AR2, PXMP4, ZBTB8B, RP11-809N15.3, HELB, IHO1, TBC1D8B, CIBAR1P2, MS4A10,
TERB1, RP11-153I24.5, IL23R, ZNF774, DNAAF1, SLC25A45, ZNF793, CHST6, CA5B, NWD1, DCDC1, PABIR3, KRT42P, TMEM182, CTRC, RP11-153M7.3, CCDC27, CEACAM8, CHRNB4, LRRD1, XPNPEP3, CRYBB2P1, SPATA31A7, ZNF674, FFAR4,
MRPS17P1, ZNF470, GFOD2, NEK5, OTUD6A, HNRNPA1P54, RP11-266L9.1, TMEM239, GRAMD4P7, NLRP12, CTCFL, MED9, PAAF1, AGBL1, LCTL, CASP16P, KCTD19, FAM74A4, RPS6KA5, OR4A14P, LINC03042, GOLGA6L22, RP11-169L17.3, PARP15, RP11-209M4.1,
VWC2, RP11-270M14.1, ZNF169, RILPL2, NIBAN3, MGAT4C, MTO1, DPY19L2P2, CCR4, GABRG3, KCNG4, MYH7B, MORC4, OR51E2, CYP1A2, WHAMMP2, RBMXL3, AGBL2, MAP1LC3C, FFAR1, ZC3H12D, KCNB1, SLC19A4P, LRRTM4, PCDH11Y,
PCDHA4, LGI1, CRX, TMEM212, CD300LG, C1orf167, AL354828.1, TOPORSLP, GOSR1, KLRD1, CFAP97D1, CDHR4, FRRS1L, ASMT, PDE6A, CCDC73, SLIRP-OT1, ZNF26, RP11-570L14.1, PTGES3L, OLA1P3, CIMIP5, XKR4, PACRGL, RNF115,
METTL21A, TYR, CCDC81, HNRNPA1P40, ATP1B4, KCNE4, C12orf76, TCTN1, HCN1, PGM5P2, RP11-365F18.3, NLRP8, WBP2NL, TCEANC2, ADGRD2, WDR31, CEP43, LAIR1, RP11-390M11.1, SPC25, TMEM266, MPLKIP, KIAA2012, CEP126, DRAXIN,
KIF6, BEND2, FAAP24, BCL2L14, EFCAB11, ASB3, CTD-2206N4.4, ARHGAP22, TSSC2, COL28A1, RP1-274L7.4, GALR1, IARS2P1, FBXO48, PCDHB1, ZBTB3, ATCAY, B3GNT6, KRTAP9-6, COL20A1, WTIP, DAND5, ANKRD30B, ZNF765, PLEKHD1,
C1orf141, GOLGA8R, RP1-272E8.2, SCAI, ZNF726, HTN1, SPN, AMER3, CTD-3105H18.14, ZNF396, WDPCP, ZNF844, CLN3, SULT1B1, USP8, SMIM31, OPHN1, MYCBPAP, AC012454.4, RAD51D, FRMPD2, CSPG4P12, CLLU1, ORC4, RP11-208P4.1,
WHAMMP3, BCL2L15, ZNF568, CBLL2, CYB5R5, ABHD1, LDHAL6CP, GPR26, CACNG8, IZUMO2, LRRC74B, CDC20B, CA6, SSBP2, ANKRD30BP2, ZNF835, ACTL11P, CYP2B7P, HOATZ, HINFP, CSF2RA, SPP2, C8orf34, ETFBKMT, GLIPR1L2
